Organism: Mus musculus
Source: Mouse Genome Informatics, Mammalian Phenotype annotations of single-gene genotypes

Genes whose perturbation gives this phenotype (71):
- Vgf (VGF nerve growth factor inducible): Vgf<tm1Vlcg>/Vgf<tm1Vlcg> PMID:24497580
- Ptgs2 (prostaglandin-endoperoxide synthase 2): Ptgs2<tm1Unc>/Ptgs2<tm1Unc> PMID:19959875; Ptgs2<tm1Fun>/Ptgs2<tm1Fun> PMID:16614756; Ptgs2<tm1Unc>/Ptgs2<+> PMID:19959875
- Hras (Hras proto-oncogene, GTPase): Hras<tm2Xbr>/Hras<tm2Xbr> PMID:18483625
- Cacnb3 (calcium channel, voltage-dependent, beta 3 subunit): Cacnb3<tm1Acv>/Cacnb3<tm1Acv> PMID:12920136
- Tlr5 (toll-like receptor 5): Tlr5<tm1Flv>/Tlr5<tm1Flv> PMID:20203013
- 5430431A17Rik (RIKEN cDNA 5430431A17 gene): 5430431A17Rik<em1Doca>/5430431A17Rik<em1Doca> PMID:30177572
- Kcnn4 (potassium intermediate/small conductance calcium-activated channel, subfamily N, member 4): Kcnn4<tm1Rklr>/Kcnn4<tm1Rklr> PMID:16873714
- Clmp (CXADR-like membrane protein): Clmp<tm1Lex>/Clmp<tm1Lex>
- Slc6a18 (solute carrier family 6 (neurotransmitter transporter), member 18): Slc6a18<tm1Mca>/Slc6a18<tm1Mca> PMID:15121838
- Cyp11b1 (cytochrome P450, family 11, subfamily b, polypeptide 1): Cyp11b1<tm1Chjk>/Cyp11b1<tm1Chjk> PMID:19029289
- Adipoq (adiponectin, C1Q and collagen domain containing): Adipoq<tm1Ish>/Adipoq<tm1Ish> PMID:12860835
- Irs2 (insulin receptor substrate 2): Irs2<tm1Tka>/Irs2<tm1Tka> PMID:12810606
- Prkg1 (protein kinase, cGMP-dependent, type I): Prkg1<tm1Meme>/Prkg1<tm1Meme> PMID:18448676; Prkg1<tm1.1Arte>/Prkg1<tm1.1Arte> PMID:22245782
- Eln (elastin): Eln<tm1Dyl>/Eln<+> PMID:14597767
- Arhgap42 (Rho GTPase activating protein 42): Arhgap42<Gt(CE0477)Wtsi>/Arhgap42<Gt(CE0477)Wtsi> PMID:24335996
- Cnnm4 (cyclin M4): Cnnm4<tm1b(EUCOMM)Wtsi>/Cnnm4<tm1b(EUCOMM)Wtsi> PMID:28033128
- Hlb426: Hlb426/?
- Ramp2 (receptor (calcitonin) activity modifying protein 2): Ramp2<tm1.1Tash>/Ramp2<+> PMID:18097473
- Fkbp1b (FK506 binding protein 1b): Fkbp1b<tm1Syf>/Fkbp1b<tm1Syf> PMID:11907581
- Wnk1 (WNK lysine deficient protein kinase 1): Wnk1<tm2Cihu>/Wnk1<tm2Cihu> PMID:21131289
- Drd3 (dopamine receptor D3): Drd3<tm1Dac>/Drd3<tm1Dac> PMID:9691085; Drd3<tm1Dac>/Drd3<+> PMID:9691085
- Vdr (vitamin D (1,25-dihydroxyvitamin D3) receptor): Vdr<tm1Mbd>/Vdr<tm1Mbd> PMID:12122115
- Slc2a8 (solute carrier family 2, (facilitated glucose transporter), member 8): Slc2a8<tm1Khm>/Slc2a8<tm1Khm> PMID:22822162
- P2ry14 (purinergic receptor P2Y, G-protein coupled, 14): P2ry14<tm1.1Shbg>/P2ry14<tm1.1Shbg> PMID:24993824
- Col3a1 (collagen, type III, alpha 1): Col3a1<m1Lsmi>/Col3a1<+> PMID:21071432
- Klhl3 (kelch-like 3): Klhl3<tm1.1Slin>/Klhl3<+> PMID:30148674; Klhl3<tm1.1Slin>/Klhl3<tm1.1Slin> PMID:30148674
- Igf1 (insulin-like growth factor 1): Igf1<tm2Ts>/Igf1<tm2Ts> PMID:8958230
- Cdkn1c (cyclin dependent kinase inhibitor 1C): Cdkn1c<tm1Kat>/Cdkn1c<tm1Kat> PMID:12468647; Cdkn1c<tm1Kat>/Cdkn1c<+> PMID:12468647
- Npr1 (natriuretic peptide receptor 1): Npr1<tm1Gar>/Npr1<tm1Gar> PMID:7477288; Npr1<tm1Gar>/Npr1<+> PMID:7477288; Npr1<tm1.1Rsha>/Npr1<tm1.1Rsha> PMID:23464624; 1 more
- Add2 (adducin 2): Add2<tm1Feb>/Add2<tm1Feb> PMID:10988280
- Gucy1a1 (guanylate cyclase 1, soluble, alpha 1): Gucy1a1<tm1.1Dko>/Gucy1a1<tm1.1Dko> PMID:16614755
- Hnrnpa1 (heterogeneous nuclear ribonucleoprotein A1): Hnrnpa1<tm1.1Cyf>/Hnrnpa1<+> PMID:28077597
- Map3k15 (mitogen-activated protein kinase kinase kinase 15): Map3k15<tm1Hijo>/Y PMID:23250415
- Nos3 (nitric oxide synthase 3, endothelial cell): Nos3<tm1Unc>/Nos3<tm1Unc> PMID:15350840; Nos3<tm1Unc>/Nos3<tm1Unc> PMID:16971655; Nos3<tm1Plh>/Nos3<tm1Plh> PMID:11907582; 1 more
- Drd5 (dopamine receptor D5): Drd5<tm1Sib>/Drd5<tm1Sib> PMID:12486173; Drd5<tm1Sib>/Drd5<tm1Sib> PMID:15598876
- Drd2 (dopamine receptor D2): Drd2<tm1Low>/Drd2<tm1Low> PMID:11566895; Drd2<tm1Low>/Drd2<+> PMID:11566895
- Pomc (pro-opiomelanocortin-alpha): Pomc<tm1Low>/Pomc<tm1Low> PMID:16887279
- Abcc9 (ATP-binding cassette, sub-family C member 9): Abcc9<tm1Cfb>/Abcc9<tm1Cfb> PMID:12122112
- Ramp1 (receptor (calcitonin) activity modifying protein 1): Ramp1<tm1.1Tsuj>/Ramp1<tm1.1Tsuj> PMID:17923674
- Ctsa (cathepsin A): Ctsa<tm1.1Avps>/Ctsa<tm1.1Avps> PMID:18391110
- Adora2b (adenosine A2b receptor): Adora2b<tm1.1Msit>/Adora2b<tm1.1Msit> PMID:21242513
- Agtrap (angiotensin II, type I receptor-associated protein): Agtrap<Gt(XE129)Byg>/Agtrap<Gt(XE129)Byg> PMID:20093357
- Nr3c1 (nuclear receptor subfamily 3, group C, member 1): Nr3c1<Gt(ESKN92)Hgs>/Nr3c1<+> PMID:18697839
- Cyp4a10 (cytochrome P450, family 4, subfamily a, polypeptide 10): Cyp4a10<tm1Jhc>/Cyp4a10<tm1Jhc> PMID:16691295
- Agtr2 (angiotensin II receptor, type 2): Agtr2<tm1Gsb>/Y PMID:12388241; Agtr2<tm1Tin>/Y PMID:7477267
- Ace2 (angiotensin converting enzyme 2): Ace2<tm1Cof>/Y PMID:16878172
- Kcnk6 (potassium inwardly-rectifying channel, subfamily K, member 6): Kcnk6<tm1Tigm>/Kcnk6<tm1Tigm> PMID:21876070
- Cyp4a14 (cytochrome P450, family 4, subfamily a, polypeptide 14): Cyp4a14<tm1Jhc>/Cyp4a14<tm1Jhc> PMID:11320253
- Pdgfd (platelet-derived growth factor, D polypeptide): Pdgfd<tm1Ueks>/Pdgfd<tm1Ueks> PMID:27032083
- Corin (corin, serine peptidase): Corin<tm1Qwu>/Corin<tm1Qwu> PMID:15637153
- Gucy1b1 (guanylate cyclase 1, soluble, beta 1): Gucy1b1<tm1.1Frb>/Gucy1b1<tm1.1Frb> PMID:17452643
- Asl (argininosuccinate lyase): Asl<tm1Brle>/Asl<tm1Brle> PMID:22081021
- Irs1 (insulin receptor substrate 1): Irs1<tm1Tka>/Irs1<tm1Tka> PMID:12810606
- Nek8 (NIMA (never in mitosis gene a)-related expressed kinase 8): Nek8<m1Btlr>/Nek8<m1Btlr>
- Gata5 (GATA binding protein 5): Gata5<tm1.2Nemr>/Gata5<tm1.2Nemr> PMID:26617239
- Fstl3 (follistatin-like 3): Fstl3<tm1Alsc>/Fstl3<tm1Alsc> PMID:17229845
- Ncald (neurocalcin delta): Ncald<tm1Rsha>/Ncald<+> PMID:23088492
- Slc4a5 (solute carrier family 4, sodium bicarbonate cotransporter, member 5): Slc4a5<tm1.1Boet>/Slc4a5<tm1.1Boet> PMID:22082831
- Idua (iduronidase, alpha-L): Idua<tm1Efn>/Idua<tm1Efn> PMID:15979918
- Sirt3 (sirtuin 3): Sirt3<Gt(OST341297)Lex>/Sirt3<Gt(OST341297)Lex>
- Pdc (phosducin): Pdc<tm1Luhe>/Pdc<tm1Luhe> PMID:19959875
- Agtr1a (angiotensin II receptor, type 1a): Agtr1a<tm1Ecl>/Agtr1a<tm1Ecl> PMID:17607364
- Dll1 (delta like canonical Notch ligand 1): Dll1<m1Mhda>/Dll1<+> PMID:19562077; Dll1<tm1Gos>/Dll1<+> PMID:19562077
- Kras (Kras proto-oncogene, GTPase): Kras<tm1(Hras)Rdl>/Kras<tm1(Hras)Rdl> PMID:15864294
- Nos2 (nitric oxide synthase 2, inducible): Nos2<tm1Mrl>/Nos2<tm1Mrl> PMID:11369002
- Scnn1b (sodium channel, nonvoltage-gated 1 beta): Scnn1b<tm1.1Ipt>/Scnn1b<+> PMID:10589691
- Tmem218 (transmembrane protein 218): Tmem218<Gt(OST40451)Lex>/Tmem218<Gt(OST40451)Lex> PMID:25161209
- Gpr37l1 (G protein-coupled receptor 37-like 1): Gpr37l1<tm1d(EUCOMM)Wtsi>/Gpr37l1<tm1d(EUCOMM)Wtsi> PMID:29625592; Gpr37l1<tm1d(EUCOMM)Wtsi>/Gpr37l1<+> PMID:29625592
- Cyp2j5 (cytochrome P450, family 2, subfamily j, polypeptide 5): Cyp2j5<tm1Dcz>/Cyp2j5<tm1Dcz> PMID:18716027
- Tgfb1 (transforming growth factor, beta 1): Tgfb1<tm1Mki>/Tgfb1<tm1Mki> PMID:23503843
- Cd47 (CD47 antigen (Rh-related antigen, integrin-associated signal transducer)): Cd47<tm1Fpl>/Cd47<tm1Fpl> PMID:19284971

Phenotype: increased systemic arterial systolic blood pressure
abnormal increase in the pressure in the arteries as the heart contracts and pumps blood into the arteries
Identifier: MP:0006144
Parent terms: is a increased systemic arterial blood pressure
